Organism: Homo sapiens
Source: CellMarker 2.0
Tissue: Pancreas
Condition: normal

Marker genes (2):
- AcTUB: experiment (PMID 34239116)
- ZO1: experiment (PMID 34239116)

Cell type: Apical cell, Pancreas
Papers: Single-cell-resolved differentiation of human induced pluripotent stem cells into pancreatic duct-like organoids on a microwell chip. Nature biomedical engineering 2021 (PMID 34239116)
